Disease: retinitis pigmentosa 7
Species: Xenopus tropicalis
Database: Alliance of Genome Resources disease annotations
Description: A retinitis pigmentosa that has material basis in mutation in the PRPH2 gene on chromosome 6p21.
Identifier: DOID:0110383
Synonyms: retinitis pigmentosa 7, digenic; retinitis pigmentosa 7 with Bull's-eye maculopathy; ROM1-RELATED CONDITION; RP7
Parent terms: is a autosomal dominant disease; is a autosomal recessive disease; is a digenic disease; is a retinitis pigmentosa; is a Leber congenital amaurosis
Evidence codes: IEA electronic annotation

Associated genes (2):
- rom1 (retinal outer segment membrane protein 1): implicated via orthology, IEA based on ROM1 (Hsa)
- prph2l (peripherin 2 like): implicated via orthology, IEA based on PRPH2 (Hsa), Prph2 (Mmu)
